cholesterol biosynthesis I
Homo sapiens, HumanCyc, ConsensusPathDB

Genes (13):
SC5D, MSMO1, EBP, SQLE, HSD17B7, DHCR7, TM7SF2, CYP51A1, NSDHL, LBR, DHCR24, FDFT1, LSS
